Gene list: GOBP_NEGATIVE_REGULATION_OF_EPIDERMAL_GROWTH_FACTOR_ACTIVATED_RECEPTOR_ACTIVITY
Species: Homo sapiens
Database: MSigDB 2026.2.Hs, GO biological process
Description: negative regulation of epidermal growth factor-activated receptor activity
Exact source: GO:0007175

Members (10):
- CHMP6 (charged multivesicular body protein 6)
- ERRFI1 (ERBB receptor feedback inhibitor 1)
- GPRC5A (G protein-coupled receptor class C group 5 member A)
- SNX6 (sorting nexin 6)
- SOCS4 (suppressor of cytokine signaling 4)
- SOCS5 (suppressor of cytokine signaling 5)
- TSG101 (tumor susceptibility 101)
- VPS25 (vacuolar protein sorting 25 homolog)
- ZFYVE28 (zinc finger FYVE-type containing 28)
- ZGPAT (zinc finger CCCH-type and G-patch domain containing)
